FOXF2 (forkhead box F2)
Homo sapiens, ChEA3 tissue library, all tissues

Content: genes co-expressed with the factor in samples of this tissue

Co-expressed genes (300):
HIGD1B, FOXS1, CCDC3, PLXDC1, AC027612.4, RASGEF1C, KCNJ8, RP5-874C20.7, KCNG2, MOCS1, RP11-341D18.5, EDNRA, TRPC6, C11orf96, FOXD1, RP11-533F5.2, FOXC1, STUM, PDGFRB, HEYL, COL9A1, RGS5, CHST2, GPR20, MT-ATP8,
GUCY1A2, CD248, AC011530.4, SEMA5A, FOXL1, ZNF503, CRYBB1, EZH2P1, FZD10, ZNF703, DBP, RP11-468O2.1, ITGA1, RASL12, NR2F2, IGLV2-34, ITIH5, ADAMTS18, TBX18, EFEMP2, MRGPRF, DNAJB4, HOXD13, RP11-20I23.3, MMD2,
ARHGAP42, HMX1, ADGRA2, TWIST2, SNAI2, SYDE1, ZFAND2A, LRRC32, ZFHX3, SCARF2, GJB7, FAM177B, NID1, SEC63P1, OSR2, CYTH3, HEY2, QSOX1, SPATS2L, H1-10, FBLN1, EIF4A2P4, MTND2P26, ARHGEF17, H2AX,
TWIST1, HOXA11, VASN, PODN, CDKN2A, FAM162B, RPL4P4, BDKRB2, F2R, RGS16, ADAM33, PAMR1, LAMA4, UBE2M, KANK2, PDE5A, TIMP2, STOML3, TNFRSF11B, RECK, GAS6, AC105342.1, CYB5R3, CDH11, HEY1,
H2BP2, GJD3, EHD2, NRARP, PDE8B, NBL1, PYGO1, CALD1, DCN, ADAMTS1, CEMIP, MXRA8, SF3A2, KIRREL1, PCOLCE, NT5DC2, LGALS1, IGFBP4, PCDH18, CSPG4, THY1, IGFBP7, ADM, CHPF2, GPR75,
EMILIN1, CDC42EP1, HNRNPDP1, EVA1B, MMP2, RRAS, OLIG1, TCF21, NID2, COL6A1, SULT1C4, TIGD4, FOXF1, SLITRK2, SERPINH1, RP11-667F9.1, PRELP, C1QTNF5, IGFBP6, FRZB, CSNK1E, AC009065.1, FBLN5, FSTL1, C1R,
B4GALT2, XIAP, PDGFRL, DDR2, MNX1, COL6A2, LAYN, PARVA, BRME1, CFAP20, JUN, FBLN2, UBE2S, NOTCH3, AKT1S1, EPAS1, FERMT2, EBF4, TXNDC11, RP4-635A23.4, FN1, SCML1, ABCC9, TMEM109, TNS3,
PELO, EPB41L2, LAMC1, TBX1, PAG1, HOXC4, NFATC4, MICOS10-NBL1, LAMC3, MRC2, SLC20A2, SPARC, PRRX2, LOXL1, AC003002.4, TRIOBP, BAG3, ZNF580, VPS54, LHFPL6, FOXQ1, PIGFP1, HES4, CALHM5, NKX3-2,
C1S, SCNN1B, AMOT, GJC1, CENPB, RHOB, UACA, RPSAP50, SH3PXD2A, MUSTN1, TNN, OLFML1, SLC12A7, DLC1, HEXIM1, HOXD11, MISO1, CREB3L1, COL4A1, PRDX3P2, EVC, MTRNR2L7, RAB34, CCDC80, UNC5B,
TBX2, RPL9, PXDC1, ENTREP3, SAMD11, MFAP4, RP11-181C21.4, BGN, MYO1B, COL1A1, C9orf153, AC009299.5, MTHFR, TGFB1I1, GLT8D2, PDZD2, MAP1LC3A, LAMB2, ATF3, ZNF598, SMPD1, GAL, PTK7, WNT5B, TWSG1,
SPINDOC, CHRM2, ZBTB7A, CLK2, LTBP2, FAM20A, HSP90B3P, BRI3P1, FKBP10, OAF, TMEM204, IL34, FBRSL1, MYLK, AC006538.4, PTENP1, ATAD3A, SOD3, TMEM119, SVEP1, RIT2, IRF2BP1, PDE7B, ATP6V0C, ARHGEF25,
GPER1, MXRA5Y, MAZ, LPAR1, KHSRP, STUB1, DACT1, HEG1, NECAB3, GPC1, SCAF1, TCEAL9, CHCHD10, COL6A3, NKX6-1, CTSK, DENND2B, PPP1R14B, EXT1, HSPA1B, DROSHA, CHERP, ZNF768, JCAD, GREM1
